Organism: Caenorhabditis elegans
Source: WormEnrichr library GO Molecular Function GeneRIF Predicted zscore
Set type: genes predicted for the term from their co-expression with genes already linked to it

Genes (200):
pbrm-1, inx-3, pqn-87, fbxc-51, hcp-6, swsn-4, sur-2, daf-1, smc-6, sftb-1, crml-1, let-363, Y119C1A.1, T26A5.6, let-502, tam-1, polq-1, vab-1, hmp-1, Y24F12A.1, evl-14, C09D4.4, F31A3.5, aspm-1, orc-4,
Y50D4A.1, aap-1, smc-4, noca-1, rtel-1, set-14, F14B4.1, lsd-1, lag-1, set-16, B0511.12, mel-11, emb-5, C50B6.3, cip-2A, mel-28, tra-2, scc-3, prp-8, spat-3, chd-7, lgl-1, phf-10, let-711, C06A5.3,
zen-4, snpc-4, rrf-3, nurf-1, rig-4, mes-3, ced-5, sax-3, jmjd-1.2, ceh-58, F52C6.3, tbck-1, chd-1, gon-4, apr-1, ceh-44, hira-1, bmk-1, trr-1, T24G10.2, unc-40, F55H2.7, sup-17, him-1, let-526,
sumv-1, lin-36, lex-1, rbm-26, ani-1, unc-59, tim-1, ztf-20, ints-2, afd-1, rsa-2, mtk-1, isw-1, src-1, ced-9, gon-14, brf-1, mix-1, jhdm-1, eri-1, rad-54.L2, cdh-4, top-2, pqn-59, citk-2,
ttc-17, maco-1, wdr-20, sax-7, F23D12.2, nprl-3, F53B3.5, scc-1, mbk-2, baz-2, mtm-3, kin-18, xnp-1, met-2, B0432.10, sec-5, Y42H9AR.4, emb-30, F26G1.1, lat-1, gldr-2, mab-20, mcd-1, let-418, srgp-1,
swsn-7, mre-11, dpy-27, rad-50, unc-71, T24D1.2, mes-4, cbp-1, ztf-8, athp-1, nfi-1, apc-1, sas-1, mlst-8, citk-1, wapl-1, ztf-18, clk-2, spt-5, rgr-1, bltp-2, mut-7, dom-3, npp-21, Y49A10A.2,
Y48G1C.12, T07F8.4, orc-1, npp-3, gro-1, pcmd-1, cnt-2, viln-1, ubr-5, icp-1, gex-3, usp-48, glp-1, rin-1, algn-12, tres-1, wnk-1, npp-6, thoc-2, sin-3, fcd-2, smc-3, F55A12.5, usp-46, cam-1,
tol-1, pole-1, rbr-2, egl-27, mtcu-2, swsn-2.2, ced-4, csk-1, sec-6, W05H9.2, C32D5.10, pig-1, hrpk-2, vps-51, C50F2.2, ZK809.5, gei-6, F12F6.1, apc-17, gsox-1, picc-1, cfp-1, clsp-1, npp-10, knl-2

Gene set: glutathione transferase activity (GO:0004364)
